Organism: Macaca mulatta
Source: Gene Ontology annotations
Aspect: molecular function
Evidence codes: IBA biological aspect of ancestor

Genes annotated directly (3):
- HBB: enables, IBA
- HBG2: enables, IBA
- HBE1: enables, IBA

GO term: hemoglobin alpha binding
Binding to a hemoglobin alpha chain.
Identifier: GO:0031721
Parent terms: is a hemoglobin binding
